Organism: Homo sapiens
Source: miEAA, miRTarBase mature

microRNAs (26):
- hsa-miR-1909-3p
- hsa-miR-2861
- hsa-miR-3665
- hsa-miR-3689d
- hsa-miR-4651
- hsa-miR-4736
- hsa-miR-486-3p
- hsa-miR-541-3p
- hsa-miR-608
- hsa-miR-6132
- hsa-miR-654-5p
- hsa-miR-6721-5p
- hsa-miR-6722-3p
- hsa-miR-6732-5p
- hsa-miR-6752-5p
- hsa-miR-6756-5p
- hsa-miR-6766-5p
- hsa-miR-6798-5p
- hsa-miR-6836-5p
- hsa-miR-6842-5p
- hsa-miR-6851-5p
- hsa-miR-6880-5p
- hsa-miR-7110-5p
- hsa-miR-744-5p
- hsa-miR-7847-3p
- hsa-miR-877-3p

microRNA set: LY6E
